Organism: Homo sapiens
Source: Enrichr library PheWeb 2019
Set type: genes mapped to variants associated with a trait
Resource: http://pheweb.sph.umich.edu/

Genes (23):
- SNRPN (small nuclear ribonucleoprotein polypeptide N)
- COL19A1 (collagen type XIX alpha 1 chain)
- OPCML (opioid binding protein/cell adhesion molecule like)
- MCTP1 (multiple C2 and transmembrane domain containing 1)
- OFCC1 (orofacial cleft 1 candidate 1 (pseudogene))
- SLF1 (SMC5/6 complex localization factor 1)
- PTPRZ1 (protein tyrosine phosphatase receptor type Z1)
- ADSL (adenylosuccinate lyase)
- OSBP2 (oxysterol binding protein 2)
- AKAP6 (A-kinase anchoring protein 6)
- WNT4 (Wnt family member 4)
- CDH2 (cadherin 2)
- B3GLCT (beta 3-glucosyltransferase)
- CUBN (cubilin)
- STAG2 (STAG2 cohesin complex component)
- ANXA1 (annexin A1)
- RIMS2 (regulating synaptic membrane exocytosis 2)
- TNRC6B (trinucleotide repeat containing adaptor 6B)
- CCDC178 (coiled-coil domain containing 178)
- CLRN2 (clarin 2)
- LMBRD1 (LMBR1 domain containing 1)
- CSMD1 (CUB and Sushi multiple domains 1)
- SGSM3 (small G protein signaling modulator 3)

Gene set: Herpes simplex
